Relations of Homo sapiens BMPR2 in MSigDB transcription factor motif sets, through Pathway Commons

BMPR2 has its expression controlled by CBFA2T2; CBFA2T3; CDC5L; EGR2; EGR3; EGR4; ESR1; FOXJ2; FOXO4; HAND1; HSF1; LEF1; MAZ; MECOM; MEF2A; MYOD1; MYOG; NR3C1; NRF1; PAX4; PAX5; PITX2; POU3F2; REPIN1; RFX1.
BMPR2 has its expression controlled by SMAD3; SP1; TEAD1; TP53; VSX1; ZIC1.